microRNA set: HMGN2
Species: Homo sapiens
Database: miEAA, NPInter precursor

microRNAs (1):
- hsa-mir-30c-1
